# cellular response to morphine

Organism: Danio rerio
Source: Gene Ontology annotations
Aspect: biological process
Evidence codes: IEA electronic annotation

Any process that results in a change in state or activity of a cell (in terms of movement, secretion, enzyme production, gene expression, etc.) as a result of a morphine stimulus. Morphine is an opioid alkaloid, isolated from opium, with a complex ring structure.

Genes annotated directly (1):
- oprm1 (opioid receptor, mu 1): involved in, IEA

Identifier: GO:0071315
Parent terms: is a response to morphine; is a cellular response to isoquinoline alkaloid
